# productions

Organism: Homo sapiens
Source: Harmonizome dataset GeneRIF Biological Term Annotations
Set type: biological term
Association: gene-biological term associations from literature-supported statements describing functions of genes
Measurement: association by literature curation

Genes (16):
AGT, ANGPT1, ANGPT2, CCL20, ENG, FLT1, IFNG, IL6, INHBA, JUN, MAPK14, NFKB1, PGF, PPM1D, STAT1, TGFB1
